copper ion homeostasis
Aspergillus nidulans FGSC A4, Gene Ontology annotations

Any process involved in the maintenance of an internal steady state of copper ions within an organism or cell.

Identifier: GO:0055070
Parent terms: is a monoatomic cation homeostasis; is a inorganic ion homeostasis
Child terms with annotated genes: intracellular copper ion homeostasis (5)
Aspect: biological process
Evidence codes: IBA biological aspect of ancestor

Genes annotated directly (2):
- ctpA (protein ygA): involved in, IBA
- ANIA_03117 (putative copper resistance-associated P-type ATPase): involved in, IBA

Further genes annotated to more specific terms (5):
- ANIA_01924 (copper fist DNA-binding domain-containing protein)
- ANIA_04842 (SCO family protein)
- ANIA_06107 (chloride channel protein clcA)
- ANIA_07011 (putative copper resistance protein Crd2)
- mac1 (putative copper-activated transcription factor GRISEA)
